# protein localization to endoplasmic reticulum exit site (GO:0070973)

Organism: Mus musculus
Source: miEAA, GO Annotations indirect mature

microRNAs (1):
mmu-miR-205-5p
